microRNA set: negative regulation of protein binding (GO:0032091)
Species: Mus musculus
Database: miEAA, GO Annotations indirect mature

microRNAs (161):
mmu-let-7a-5p mmu-let-7b-5p mmu-let-7c-5p mmu-let-7d-5p mmu-let-7e-5p mmu-let-7f-5p mmu-let-7g-5p mmu-let-7i-5p mmu-miR-101a-3p mmu-miR-106a-5p mmu-miR-106b-5p mmu-miR-10a-5p mmu-miR-10b-5p mmu-miR-1192 mmu-miR-1195 mmu-miR-1199-5p mmu-miR-122-5p mmu-miR-124-3p mmu-miR-1258-5p mmu-miR-125a-3p mmu-miR-126a-5p mmu-miR-129-5p mmu-miR-132-3p mmu-miR-133a-3p mmu-miR-136-5p
mmu-miR-140-5p mmu-miR-143-3p mmu-miR-148a-3p mmu-miR-149-5p mmu-miR-150-5p mmu-miR-155-3p mmu-miR-155-5p mmu-miR-15a-5p mmu-miR-17-5p mmu-miR-181a-5p mmu-miR-182-5p mmu-miR-185-5p mmu-miR-1892 mmu-miR-1912-3p mmu-miR-1946a mmu-miR-1955-3p mmu-miR-1961 mmu-miR-199a-3p mmu-miR-19b-3p mmu-miR-1b-3p mmu-miR-203-3p mmu-miR-204-5p mmu-miR-205-5p mmu-miR-206-3p mmu-miR-20a-5p
mmu-miR-20b-5p mmu-miR-210-3p mmu-miR-214-3p mmu-miR-215-5p mmu-miR-22-3p mmu-miR-223-3p mmu-miR-23a-3p mmu-miR-24-3p mmu-miR-26a-5p mmu-miR-27a-3p mmu-miR-27a-5p mmu-miR-291a-3p mmu-miR-291b-3p mmu-miR-294-3p mmu-miR-295-3p mmu-miR-297a-5p mmu-miR-298-5p mmu-miR-29b-1-5p mmu-miR-29b-3p mmu-miR-301b-3p mmu-miR-302d-3p mmu-miR-3064-3p mmu-miR-3064-5p mmu-miR-3065-5p mmu-miR-3069-3p
mmu-miR-3076-3p mmu-miR-3082-5p mmu-miR-3084-3p mmu-miR-3085-3p mmu-miR-3089-5p mmu-miR-3093-3p mmu-miR-3095-3p mmu-miR-30e-5p mmu-miR-31-5p mmu-miR-324-3p mmu-miR-324-5p mmu-miR-329-3p mmu-miR-331-3p mmu-miR-339-5p mmu-miR-340-5p mmu-miR-342-3p mmu-miR-342-5p mmu-miR-344-3p mmu-miR-344d-3p mmu-miR-344e-3p mmu-miR-3473a mmu-miR-3475-3p mmu-miR-34a-5p mmu-miR-34b-5p mmu-miR-34c-5p
mmu-miR-3572-3p mmu-miR-362-3p mmu-miR-362-5p mmu-miR-363-5p mmu-miR-377-3p mmu-miR-3966 mmu-miR-3971 mmu-miR-410-3p mmu-miR-425-5p mmu-miR-431-5p mmu-miR-449a-5p mmu-miR-449b mmu-miR-449c-5p mmu-miR-451a mmu-miR-466f-3p mmu-miR-466i-3p mmu-miR-466l-3p mmu-miR-466m-3p mmu-miR-466o-3p mmu-miR-466q mmu-miR-467a-5p mmu-miR-467b-5p mmu-miR-467e-5p mmu-miR-467f mmu-miR-467h
mmu-miR-494-3p mmu-miR-495-3p mmu-miR-5101 mmu-miR-5107-5p mmu-miR-5113 mmu-miR-5126 mmu-miR-5135 mmu-miR-546 mmu-miR-5626-3p mmu-miR-615-5p mmu-miR-665-3p mmu-miR-669a-3-3p mmu-miR-669a-3p mmu-miR-669c-3p mmu-miR-669e-5p mmu-miR-669f-3p mmu-miR-669o-3p mmu-miR-672-3p mmu-miR-686 mmu-miR-692 mmu-miR-6998-3p mmu-miR-7018-5p mmu-miR-7025-5p mmu-miR-706 mmu-miR-709
mmu-miR-7220-5p mmu-miR-741-3p mmu-miR-758-3p mmu-miR-761 mmu-miR-7b-5p mmu-miR-804 mmu-miR-876-5p mmu-miR-882 mmu-miR-9-5p mmu-miR-93-5p mmu-miR-98-5p
